Regulator: mmu-miR-1224-5p
Species: Mus musculus
Database: RegNetwork

Targets (79):
Kcna1, Zfp629, Akap17b, Setd7, Ebf3, Frmd4a, Prpf4b, Mturn, Csnk1g1, Celf2, Cep15, Cplx2, Pax6, Irf1, Kcnk3, Lbp, Ctdspl, Dpf2, Dag1, Dcun1d4, Amot, Paqr9, Rbfox2, Itsn1, Rufy3,
Mbnl2, Kcnc4, Casc3, Elavl2, Hmbox1, Esyt1, Rab2a, Trim44, Sp1, Rlim, Cdip1, Ythdf3, Copb1, Ptprf, Foxp3, Eda, Myrf, Ammecr1l, Creb1, Nfia, Ambra1, Nova1, Itgav, Olfm1, Samtor,
Baz2a, Vezf1, Mnt, H3f3b, Aldh1a3, Rap2a, Fbrs, Alpk3, Rai1, BC017647, Klhl29, Ube2f, Zfp827, Ppp2r5a, Fndc3b, Ube2v1, Prkacb, Ppp1r9b, Elapor2, Vwc2, Nfib, Kif3b, C77370, Paqr4, Tsr2,
Qtman, Kdm2a, Rhoq, Dyrk1a
